GO term: G protein-coupled adenosine receptor activity
Species: Macaca mulatta
Database: Gene Ontology annotations
Description: Combining with adenosine and transmitting the signal across the membrane by activating an associated G-protein; promotes the exchange of GDP for GTP on the alpha subunit of a heterotrimeric G-protein complex.
Identifier: GO:0001609
Synonyms: adenosine receptor activity, G protein coupled; adenosine receptor activity, G-protein coupled; G protein coupled adenosine receptor activity; G-protein coupled adenosine receptor activity; P1 receptor
Parent terms: is a G protein-coupled receptor activity
Aspect: molecular function
Evidence codes: IBA biological aspect of ancestor; IEA electronic annotation

Genes annotated directly (3):
- ADORA1 (adenosine A1 receptor): enables, IBA; IEA
- ADORA2B (adenosine A2b receptor): enables, IBA; IEA
- GPR88 (G protein-coupled receptor 88): enables, IBA

Genes annotated directly: enables, IEA (4):
P2RY12, ADORA2A, TMIGD3, ADORA3
